# HOXB4 (homeobox B4)

Organism: Homo sapiens
Source: RegNetwork

Targets (6):
- CREBBP (CREB binding lysine acetyltransferase)
- EP300 (EP300 lysine acetyltransferase)
- MEIS1 (Meis homeobox 1)
- MYC (MYC proto-oncogene, bHLH transcription factor)
- NOL3 (nucleolar protein 3)
- PROM1 (prominin 1)
